GO term: dynein complex
Species: Saccharomyces cerevisiae S288C
Database: Gene Ontology annotations
Description: Any of several large complexes that contain two or three dynein heavy chains and several light chains, and have microtubule motor activity.
Identifier: GO:0030286
Parent terms: is a microtubule associated complex; is a catalytic complex
Child terms with annotated genes: cytoplasmic dynein complex (4)
Aspect: cellular component
Evidence codes: IEA electronic annotation

Genes annotated directly (2):
- DYN2 (dynein light chain): part of, IEA
- DYN1 (dynein heavy chain): part of, IEA

Further genes annotated to more specific terms (2):
- DYN3 (dynein light intermediate chain)
- PAC11 (dynein intermediate chain)
